microRNA set: GO0042221 response to chemical stimulus
Species: Rattus norvegicus
Database: miEAA, miRWalk GO mature

microRNAs (10):
rno-miR-30e-5p rno-miR-146a-5p rno-miR-30b-5p rno-miR-30d-5p rno-miR-1-3p rno-miR-15b-5p rno-miR-290 rno-miR-30c-5p rno-miR-30a-5p rno-miR-16-5p
